abnormal liver regeneration
Rattus norvegicus, Rat Genome Database, Mammalian Phenotype annotations

anomaly in the renewal, repair, and/or regrowth of liver tissue following injury or disease

Identifier: MP:0002658
Synonyms: abnormal hepatic regeneration
Parent terms: is a abnormal liver physiology
Child terms with annotated genes: enhanced liver regeneration (1)

Genes whose perturbation gives this phenotype (1):
- Ccnd1 (cyclin D1): PMID:12668975

Further genes annotated to more specific terms (1):
Fabp1
